# abnormal innervation

Organism: Mus musculus
Source: Mouse Genome Informatics, Mammalian Phenotype annotations of single-gene genotypes

the malformation, misprojection, abnormal fasciculation or abnormal refinement of the connection, of nerve fibers to a target

Genes whose perturbation gives this phenotype (61):
- Dlg3 (discs large MAGUK scaffold protein 3): Dlg3<tm1Grnt>/Y PMID:27466188
- Hoxb13 (homeobox B13): Hoxb13<tm2Mrc>/Hoxb13<tm2Mrc> PMID:12679105; Hoxb13<tm1Mrc>/Hoxb13<tm1Mrc> PMID:12679105; Hoxb13<tm3Mrc>/Hoxb13<tm3Mrc> PMID:12679105; 1 more
- Dlg4 (discs large MAGUK scaffold protein 4): Dlg4<tm1Rlh>/Dlg4<tm1Rlh> PMID:17148601
- Kat6a (K(lysine) acetyltransferase 6A): Kat6a<tm1Avo>/Kat6a<tm1Avo> PMID:19922872
- Ntrk2 (neurotrophic tyrosine kinase, receptor, type 2): Ntrk2<tm1Bxu>/Ntrk2<tm1Bxu> PMID:21192928
- Pink1 (PTEN induced putative kinase 1): Pink1<tm1.1Wrst>/Pink1<tm1.1Wrst> PMID:22265660
- Tbr1 (T-box brain transcription factor 1): Tbr1<tm1Jlr>/Tbr1<+> PMID:24441682
- Prkcg (protein kinase C, gamma): Prkcg<em1Jpka>/Prkcg<em1Jpka> PMID:33478986
- Arhgap35 (Rho GTPase activating protein 35): Arhgap35<tm1Jset>/Arhgap35<tm1Jset> PMID:11283609
- Ca8 (carbonic anhydrase 8): Car8<wdl>/Car8<wdl> PMID:26586559
- En1 (engrailed 1): En1<tm1Gld>/En1<tm1Gld> PMID:10477289
- Sema3f (sema domain, immunoglobulin domain (Ig), short basic domain, secreted, (semaphorin) 3F): Sema3f<tm1.2Ddg>/Sema3f<tm1.2Ddg> PMID:12890759
- Nsmf (NMDA receptor synaptonuclear signaling and neuronal migration factor): Nsmf<tm1.2Mrkr>/Nsmf<tm1.2Mrkr> PMID:26977770
- Boc (BOC cell adhesion associated, oncogene regulated): Boc<tm1Aok>/Boc<tm1Aok> PMID:17086203
- Nme1 (NME/NM23 nucleoside diphosphate kinase 1): Nme1<tm1Jyd>/Nme1<tm1Jyd> PMID:12848338
- Or8a1b (olfactory receptor family 8 subfamily A member 1B): Or8a1b<tm2Mom>/Or8a1b<tm2Mom> PMID:15186782
- Mycbp2 (MYC binding protein 2, E3 ubiquitin protein ligase): Mycbp2<tm1.1Adia>/Mycbp2<tm1.1Adia> PMID:17901218
- Cdk5r1 (cyclin dependent kinase 5, regulatory subunit 1): Cdk5r1<tm1Lht>/Cdk5r1<tm1Lht> PMID:20832057
- Gbx2 (gastrulation brain homeobox 2): Gbx2<tm1.1Mrt>/Gbx2<tm1.1Mrt> PMID:15996652
- Nptxr (neuronal pentraxin receptor): Nptxr<tm1Mspn>/Nptxr<tm1Mspn> PMID:16763034
- Chn1 (chimerin 1): Chn1<tm1.1Abet>/Chn1<tm1.1Abet> PMID:17785182
- Prickle1 (prickle planar cell polarity protein 1): Prickle1<tm1.2Asw>/Prickle1<tm1.2Asw> PMID:25190059
- Nmnat2 (nicotinamide nucleotide adenylyltransferase 2): Nmnat2<Gt(EUCE0262a08)Hmgu>/Nmnat2<Gt(EUCE0262a08)Hmgu> PMID:23946398
- Ren1 (renin 1 structural): Ren1<tm1Afu>/Ren1<tm1Afu> PMID:10617578
- Srrm4 (serine/arginine repetitive matrix 4): Srrm4<tm1b(EUCOMM)Wtsi>/Srrm4<tm1b(EUCOMM)Wtsi> PMID:25838543
- Sorcs2 (sortilin-related VPS10 domain containing receptor 2): Sorcs2<tm1Anyk>/Sorcs2<tm1Anyk> PMID:24908487
- Mical1 (microtubule associated monooxygenase, calponin and LIM domain containing 1): Mical1<tm1.2Past>/Mical1<tm1.2Past> PMID:25007825
- Nrp2 (neuropilin 2): Nrp2<Gt(pMS-1)1Hmy>/Nrp2<Gt(pMS-1)1Hmy> PMID:17362911
- Rhot1 (ras homolog family member T1): Rhot1<tm1.2Jmsu>/Rhot1<tm1.2Jmsu> PMID:25136135
- Chat (choline O-acetyltransferase): Chat<tm1Fhg>/Chat<tm1Fhg> PMID:12533614
- Esr1 (estrogen receptor 1 (alpha)): Esr1<tm1Ksk>/Esr1<tm1Ksk> PMID:11311804
- Efnb3 (ephrin B3): Efnb3<tm1Henk>/Efnb3<tm1Henk> PMID:11182083
- Slc38a8 (solute carrier family 38, member 8): Slc38a8<em1Lmon>/Slc38a8<em1Lmon> PMID:37862028
- Ptpn13 (protein tyrosine phosphatase, non-receptor type 13): Ptpn13<tm1Wjh>/Ptpn13<tm1Wjh> PMID:15226483
- Ccdc141 (coiled-coil domain containing 141): Ccdc141<tm1.1Ygi>/Ccdc141<tm1.1Ygi> PMID:27737934
- Fgf13 (fibroblast growth factor 13): Fgf13<em1Xuzh>/Y PMID:34184986
- Bdnf (brain derived neurotrophic factor): Bdnf<tm1(Ntf3)Pern>/Bdnf<tm1(Ntf3)Pern> PMID:12620975; Bdnf<tm1Tbn>/Bdnf<tm1Tbn> PMID:9786221
- Nr5a1 (nuclear receptor subfamily 5, group A, member 1): Nr5a1<tm1Klp>/Nr5a1<tm1Klp> PMID:12727442
- Mnx1 (motor neuron and pancreas homeobox 1): Mnx1<tm1Jhk>/Mnx1<tm1Jhk> PMID:14766174
- Agrn (agrin): Agrn<tm1Jrs>/Agrn<tm1Jrs> PMID:8653788; Agrn<tm3Jrs>/Agrn<tm3Jrs> PMID:10402191
- Ret (ret proto-oncogene): Ret<tm1Jmi>/Ret<tm1Jmi> PMID:15242795
- Robo2 (roundabout guidance receptor 2): Robo2<tm1Mrt>/Robo2<tm1Mrt> PMID:17392456
- Mast1 (microtubule associated serine/threonine kinase 1): Mast1<em1Dak>/Mast1<+> PMID:30449657
- Ntf3 (neurotrophin 3): Ntf3<tm1(Bdnf)Tes>/Ntf3<tm1(Bdnf)Tes> PMID:11684666
- Rs1 (retinoschisis (X-linked, juvenile) 1 (human)): Rs1<tm1.1Rom>/Y PMID:31174210; Rs1<tm2.1Rom>/Y PMID:31174210; Rs1<tm3.1Rom>/Y PMID:31174210
- Scyl1 (SCY1-like 1 (S. cerevisiae)): Scyl1<mdf>/Scyl1<mdf> PMID:7595654
- Egln3 (egl-9 family hypoxia-inducible factor 3): Egln3<tm1Pjr>/Egln3<tm1Pjr> PMID:18332118
- Nptx1 (neuronal pentraxin 1): Nptx1<tm1Mspn>/Nptx1<tm1Mspn> PMID:16763034
- Tlx2 (T cell leukemia, homeobox 2): Tlx2<tm1Htno>/Tlx2<tm1Htno> PMID:9259577
- Isl2 (insulin related protein 2 (islet 2)): Isl2<tm2Slp>/Isl2<tm2Slp> PMID:14766174
- Jam3 (junction adhesion molecule 3): Jam3<tm1Rha>/Jam3<tm1Rha> PMID:23029139
- Nptx2 (neuronal pentraxin 2): Nptx2<tm1Mspn>/Nptx2<tm1Mspn> PMID:16763034
- Igsf3 (immunoglobulin superfamily, member 3): Igsf3<em1Laap>/Igsf3<em1Laap> PMID:37821496
- Epha4 (Eph receptor A4): Epha4<tm1Byd>/Epha4<tm1Byd> PMID:17035292; Epha4<tm2Kln>/Epha4<tm2Kln> PMID:17035292; Epha4<tm5Kln>/Epha4<tm5Kln> PMID:17035292; 4 more
- Psap (prosaposin): Psap<tm3.1Ggb>/Psap<tm3.1Ggb> PMID:20015957
- Gnaq (guanine nucleotide binding protein, alpha q polypeptide): Gnaq<tm1Soff>/Gnaq<tm1Soff> PMID:9391157
- Zdhhc3 (zinc finger, DHHC domain containing 3): Zdhhc3<tm1.2Lusc>/Zdhhc3<tm1.2Lusc> PMID:27875292
- Epg5 (ectopic P-granules 5 autophagy tethering factor): Epg5<tm1Ygz>/Epg5<tm1Ygz> PMID:23479740
- Cacng2 (calcium channel, voltage-dependent, gamma subunit 2): Cacng2<stg>/Cacng2<stg> PMID:8229188
- Musk (muscle, skeletal, receptor tyrosine kinase): Musk<tm1.1Vwi>/Musk<tm2Vwi> PMID:18718936
- Celsr3 (cadherin, EGF LAG seven-pass G-type receptor 3): Celsr3<tm1Mrc>/Celsr3<tm1Mrc> PMID:19332558

Further genes annotated to more specific terms (131):
Cntn2, Clp1, Clrn1, Etv4, Kif21a, Trpc2, Gdnf, Phyhipl, Ffar3, Ar, Als2, Cacnb3, Plcb4, Atp2b2, Mapt, Egfr, Fbxo45, Met, Alcam, Vax1, Top2b, Klf7, Adcy3, Cbln1, Sod1,
Gfi1, Fgfr3, Myo7a, Etv1, Elp1, Efna2, Pou4f3, Gan, Ntn3, Hoxd1, Chd7, Chl1, Unc5c, Ephb1, Rab7, Dlx5, Sh2d3c, Olig2, Stmn2, Tor1a, Wbp2, Tardbp, Vmn1r49, Ntrk3, Ebf3,
Fgf10, Lmx1b, Nrg1, Gars1, Ngfr, Clip3, Zeb1, Erbb2, Epha5, Scrib, Or10a2, Ror1, Runx3, Plxna4, Gabra5, Ntrk1, Chrna1, Frzb, L1cam, Dync1h1, Chrna10, Calca, Nkx2-9, Gfra1, Pax2,
Chrna9, Gap43, Slc17a8, Drgx, pma, Sema3e, Gabrb2, Gabrb3, Htr3a, Or10a4, Cacna1s, Aga, Nppc, Erbb4, Lmnb1, Slc18a3, Tenm3, Dner, Dok7, Eef1a2, Slc5a7, Ndn, Stac3, Ngf, Efna5,
Ighmbp2, Ntf5, Gpr143, Igf1, Reln, Bmp4, Grid2, Chrng, Ephb2, Gata3, Nrtn, Slitrk6, Esr2, Npr2, Pax8, Cacna1a, Pou4f2, Ecel1, Or10a5, Sema3a, Cacna1f, Kcnma1, Vax2, Dcc, Cpeb4,
Tenm2, Cacna1d, Ebf2, Gfra3, Acan, Ss18l1

Identifier: MP:0002184
Synonyms: abnormal axonal projection; abnormal neuronal projection; innervation abnormalities
Parent terms: is a abnormal nervous system morphology
Child terms with annotated genes: abnormal motor neuron innervation pattern (37); abnormal sensory neuron innervation pattern (90); abnormal innervation pattern to muscle (34); abnormal Purkinje cell innervation (9); neurogenic bladder (4); abnormal sympathetic neuron innervation pattern (2); abnormal phrenic nerve innervation pattern (11); abnormal lacrimal gland innervation pattern (1)
